# lymphoblastic

Organism: Homo sapiens
Source: Harmonizome dataset GeneRIF Biological Term Annotations
Set type: biological term
Association: gene-biological term associations from literature-supported statements describing functions of genes
Measurement: association by literature curation

Often referred to as a blast cell. Unlike other usages of the suffix -blast a lymphoblast is a further differentiation of a lymphocyte, T- or B-, occasioned by an antigenic stimulus. The lymphoblast usually develops by enlargement of a lymphocyte, active re-entry to the S phase of the cell cycle, mitogenesis and production of much m-RNA and ribosomes. (BRENDA Tissue and Enzyme Source Ontology, BTO_0000772)

Genes (423):
ABCB1, ABCC1, ABCC2, ABCC3, ABCC4, ABCG2, ABL1, ACHE, ADRB2, AFF1, AFF3, AFF4, AICDA, AKT1, ANKS1B, ANPEP, APEX1, ARID3A, ARID5B, ARNT, ARRB1, ASNS, ATF5, ATM, AUTS2,
B3GAT1, BAALC, BCL2, BCL2L11, BCL2L14, BCR, BDNF, BIRC2, BIRC5, BIRC7, BLACE, BLID, BLK, BLNK, BMI1, BMP4, BRAF, BRCA2, BTG1, BTK, CA12, CALCA, CASP10, CASP8, CASP8AP2,
CBL, CBLIF, CCAR1, CCL2, CCN2, CCNA2, CCND1, CCR5, CCR9, CD14, CD19, CD1D, CD24, CD27, CD33, CD34, CD3G, CD44, CD70, CD81, CD8A, CD9, CDK6, CDKN1A, CDKN1B,
CDKN2A, CDKN2B, CDKN2B-AS1, CDX2, CEACAM6, CEBPA, CEBPE, CEP85L, CHST4, CLECL1, CNOT3, COL18A1, CREBBP, CREBL2, CRLF2, CSF2, CSPG4, CTCF, CTLA4, CXCL1, CXCL10, CXCL12, CXCL8, CXCR3, CXCR4,
CYP1A1, CYP2D6, CYP2E1, CYP3A4, CYP3A5, DBN1, DCX, DDX3X, DHFR, DHX32, DLL4, DNMT1, DNMT3A, DNMT3B, DNTT, DPH1, DUSP16, EBF1, EED, EFNA5, EIF2AK2, ENG, ENO2, EP300, EPHA3,
EPHB4, EPHX1, EPOR, ERCC2, ERG, ETS1, ETV6, EZH2, F13A1, FAS, FASLG, FBXW7, FCRL1, FCRL2, FCRL4, FCRL5, FHOD3, FIP1L1, FLT1, FLT3, FLT4, FOXO3, FOXO4, FOXP1, FOXP3,
FPGS, FTO, FUS, GADD45A, GAS6, GATA3, GFI1, GGH, GSK3B, GSTM1, GSTO2, GSTP1, GSTT1, HDAC4, HES1, HES5, HFE, HLA-DPA1, HLA-DPB1, HLA-DQB1, HLA-DRB1, HLA-G, HLF, HNRNPH1, HOXA11,
HSD11B2, HSPA1A, HSPA1B, HSPA1L, ID4, IDH1, IDH2, IGF1R, IGF2BP1, IGFBP2, IGH, IKZF1, IKZF2, IL10, IL15, IL1RN, IL2RA, IL7, IL7R, IMPA2, IRF4, ITGA2, ITGA4, ITGAM, ITGB1,
ITPA, JAK1, JAK2, JAK3, JUN, KCNH2, KCNK18, KDM6A, KIT, KLRC1, KMT2A, KMT5A, KRAS, LAT2, LCK, LEP, LEPR, LIF, LIG4, LILRB1, LIMS1, LMO1, LMO2, LRP6, MAPK1,
MAPK3, MAPT, MBL2, MDK, MDM2, ME2, MECOM, MEF2C, MERTK, MET, MIF, MIR100, MIR101-1, MIR125B1, MIR125B2, MIR142, MIR143, MIR150, MIR15A, MIR16-1, MIR182, MIR196A2, MIR196B, MIR210, MIR223,
MIR335, MIR451A, MIR499A, MIR502, MIR612, MIR9-1, MIR9-2, MIR9-3, MIR99A, MIRLET7B, MLLT1, MLLT10, MLLT3, MLXIP, MME, MMP2, MMP9, MNX1, MPO, MS4A1, MSI2, MTAP, MTHFD1, MTHFR, MTOR,
MTR, MTRR, MUTYH, MYB, MYC, NBN, NCAM1, NECTIN2, NEWENTRY, NFKB1, NKX2-1, NKX2-2, NKX2-5, NKX3-1, NNMT, NOS3, NOTCH1, NOTCH3, NQO1, NR0B2, NR3C1, NRAS, NRXN1, NSRP1, NT5C2,
NUP214, OGG1, OPRK1, P2RY8, PARP1, PAWR, PAX2, PAX4, PAX5, PBX1, PCDH10, PDGFRA, PDGFRB, PGF, PHB1, PHF6, PIM2, PIP4K2A, PKM, PLK1, PPP2R5A, PRAME, PRDM2, PRDM9, PRF1,
PRKAA1, PRKACA, PRKCQ, PRKCZ, PRL, PROM1, PTEN, PTK7, PTPN11, PTPRC, PVR, RAD51, RAG1, RAPGEF3, RASSF4, RB1, RCSD1, RELA, RFC1, RHOU, ROR1, RPL10, RPL5, RUNX1, S100A8,
S100A9, SERPINE1, SET, SH2B3, SHH, SHMT1, SIAE, SLC19A1, SLC39A6, SLCO1B1, SLX4IP, SMAD2, SMAD3, SMYD2, SOAT1, SOX11, SP1, SPRED1, SRC, STAT1, STAT3, STAT5A, STAT5B, TACR1, TAL1,
TARDBP, TAX1BP1, TBL1XR1, TCF3, TCL1A, TERC, TERT, TET1, TGFB1, THAP1, TLR6, TLR9, TLX1, TLX3, TNF, TNFRSF13C, TNFRSF1A, TNFSF10, TNFSF13B, TP53, TP73, TPMT, TRA, TRD, TRDMT1,
TRG, TRIB2, TSGA10, TTC12, TWIST2, TYK2, TYMS, UBE2Q2, UGT1A1, UHMK1, VEGFA, WT1, XBP1, XPA, XPC, XRCC1, XRCC3, XRCC4, ZAP70, ZFX, ZMIZ1, ZNF296, ZNF423
